Organism: Mus musculus
Source: TFLink, small-scale evidence

Targets (3):
- Hif1a (hypoxia inducible factor 1, alpha subunit): inferred by curator [TRRUST]; PMID 21602890, 29087512
- Il17a (interleukin 17A): inferred by curator [TRRUST]; PMID 29087512, 21674483
- Il17f (interleukin 17F): inferred by curator [TRRUST]; PMID 29087512, 21674483

Transcription factor: Pcgf2 (polycomb group ring finger 2)
